embryonic peripheral glial cell 4
Drosophila melanogaster, FlyBase phenotype annotations (phenotypic class, or the anatomical structure affected)

An embryonic peripheral glial cell located distally to the transition zone between the CNS and the PNS on segmental nerve, near the point where it splits from the intersegmental nerve (ISN). It develops from the same sensory organ precursor cell located in the ventral neuroectoderm as embryonic peripheral glial cell 5 (von Hilchen et al., 2008) and gives rise to a subperineurial glial cell (von Hilchen et al., 2013).

Identifier: FBbt:00001328
Synonyms: ePG4; peripheral glial cell 1; peripheral glial cell 1 of SN
Parent terms: is a embryonic peripheral glial cell

Genes whose perturbation gives this phenotype (1):
- Gli (Gliotactin): Gli<AE2Δ4b> PMID:7539719; Gli<AE2Δ6a> PMID:7539719; Gli<AE2Δ45> PMID:7539719; 1 more
